Organism: Homo sapiens
Source: miEAA, miRWalk GO mature

microRNAs (97):
- hsa-let-7b-5p
- hsa-let-7c-5p
- hsa-let-7d-5p
- hsa-let-7e-5p
- hsa-miR-1-3p
- hsa-miR-101-3p
- hsa-miR-103a-3p
- hsa-miR-106b-3p
- hsa-miR-10a-5p
- hsa-miR-124-3p
- hsa-miR-125a-5p
- hsa-miR-125b-5p
- hsa-miR-126-3p
- hsa-miR-1296-5p
- hsa-miR-130b-3p
- hsa-miR-130b-5p
- hsa-miR-132-3p
- hsa-miR-133a-3p
- hsa-miR-133b
- hsa-miR-141-3p
- hsa-miR-142-3p
- hsa-miR-143-3p
- hsa-miR-145-5p
- hsa-miR-149-5p
- hsa-miR-155-5p
- hsa-miR-16-1-3p
- hsa-miR-16-5p
- hsa-miR-17-3p
- hsa-miR-17-5p
- hsa-miR-181a-5p
- hsa-miR-181b-5p
- hsa-miR-182-5p
- hsa-miR-185-5p
- hsa-miR-186-5p
- hsa-miR-18a-3p
- hsa-miR-191-5p
- hsa-miR-192-5p
- hsa-miR-193b-3p
- hsa-miR-196a-5p
- hsa-miR-197-3p
- hsa-miR-200a-3p
- hsa-miR-200b-3p
- hsa-miR-200c-3p
- hsa-miR-20a-5p
- hsa-miR-21-5p
- hsa-miR-215-5p
- hsa-miR-221-3p
- hsa-miR-222-3p
- hsa-miR-23a-3p
- hsa-miR-23b-3p
- hsa-miR-24-3p
- hsa-miR-26a-5p
- hsa-miR-26b-5p
- hsa-miR-27a-3p
- hsa-miR-28-5p
- hsa-miR-296-3p
- hsa-miR-30a-5p
- hsa-miR-30b-5p
- hsa-miR-30c-5p
- hsa-miR-320a-3p
- hsa-miR-320b
- hsa-miR-324-3p
- hsa-miR-324-5p
- hsa-miR-330-5p
- hsa-miR-331-3p
- hsa-miR-335-5p
- hsa-miR-339-5p
- hsa-miR-33a-5p
- hsa-miR-340-5p
- hsa-miR-346
- hsa-miR-34a-5p
- hsa-miR-365a-3p
- hsa-miR-375-3p
- hsa-miR-378a-5p
- hsa-miR-423-5p
- hsa-miR-429
- hsa-miR-484
- hsa-miR-505-3p
- hsa-miR-542-3p
- hsa-miR-559
- hsa-miR-615-3p
- hsa-miR-625-5p
- hsa-miR-652-3p
- hsa-miR-661
- hsa-miR-7-5p
- hsa-miR-744-5p
- hsa-miR-769-5p
- hsa-miR-877-3p
- hsa-miR-877-5p
- hsa-miR-9-5p
- hsa-miR-92a-3p
- hsa-miR-92b-3p
- hsa-miR-93-3p
- hsa-miR-93-5p
- hsa-miR-935
- hsa-miR-940
- hsa-miR-96-5p

microRNA set: GO0001725 stress fiber
